Transcription factor: PAX2 (paired box 2)
Species: Homo sapiens
Database: ChEA3 tissue library, pancreas
Content: genes co-expressed with the factor in samples of this tissue

Co-expressed genes (300):
TMEM278, HOXC13, PSMC4, FOXO1B, HMX3, AKT2, SUPT5H, ZNF780B, ESX1, TBX1, B4GALNT1, PRAME, AVPR2, PRR35, HHIPL2, PLEKHG2, PAF1, HOXC12, TIMM50, MED29, RP11-126O22.1, FBXO17, SAMD4B, CTB-14A14.2, HOXC10,
HMX2, RP11-126O22.9, RP11-126O22.2, HTR1B, BARX1, VAX1, RP11-126O22.7, MCOLN2, ATP8B3, RP11-146E13.5, RP11-125H8.1, ELOVL2, MYBL1, CEND1, CARD18, RP11-126O22.11, FBL, FBXO27, ATF5, KHSRPP1, KCNQ5, HOXC11, FZD9, RP11-496I2.5, CYB5R2,
ANKRD63, RP11-71B7.1, SLC35F2, CIMAP1D, CHD5, RPS16, ZNHIT6, RP1-302G2.5, RP11-126O22.3, RP11-126O22.8, RP11-126O22.10, RP11-126O22.6, H3P4, LRFN1, DDX43, CGAS, RGS20, RRM2, PRRT4, TPX2, CTPS1, MELK, LA16C-60H5.7, KIF4A, ZNF878,
TRIM6, RP11-126O22.5, LRRC14B, NXN, HOXC6, NRG2, BUB1, ABCC1, EIF3K, POLR1E, RBM24, ARHGAP11A, RP11-561N12.5, CEP55, MAP3K10, ALX4, DDIAS, VIM, RP11-55J15.2, RP11-501C14.7, GPIHBP1, ACP7, SATB2, ACOT12, L1CAM,
DYRK1B, CCNP, GNA12, CENPI, EIF3B, ERCC6L, TYMS, NRIP3, MT1L, MGAT5B, INHBB, NFKBIB, KIF25, CABYR, NEU4, PTPN14, UBE2S, RFLNB, MFGE8, EFHD1, HERC4, SMIM45, RACGAP1, CIP2A, SGO2,
TXNDC2, SLC10A4, RP11-834C11.12, NEMP1, DLX2, MICB, GRK1, RUMY2, SPAG5, KIF23, WT1, OR2AG2, GATA5, BTG4, ANLN, TCAM1P, ARHGAP29, ELMOD1, EID2, RP11-561N12.6, DLL3, NIPA1, CCDC63, OOEP, CBX3,
CCT6A, RUMY4, SNX18P7, CBL, RP11-126O22.4, ITPRIPL1, CEP85, MRPS12, AC114776.1, U2AF2, BUB1B, CNTROB, GAS2L3, CDCA5, CHEK1, AC008427.2, PTCHD3, CLTA, NF2, C1QTNF12, OSTM1, NUP98, RP11-243J16.8, POFUT1, KIF11,
NEU3, RNF182, DRAP1, HJURP, CYP26C1, ACTN4, DLX4, ADORA2B, GRHPR, EIF4G2, KREMEN2, RUMY1, ERLIN1, ECT2, DEPDC1, KLHL4, RET, KRR1, GAREM2, OVOL3, FHL2, PCDHB17P, RP11-216L13.21, ZNF546, PITX3,
SH2D5, AC013461.1, BIRC5, SBK3, PRC1, GJC1, IL31RA, RPS6P8, RPL7P3, LRRC8C, KNL1, CDCA8, CCDC137, PRIM2, KPNB1, WDR62, WDR76, CDCA7, NOLC1, TP53TG3B, GINS1, EIF3EP1, AFAP1L2, PGAM5, PPP1R14A,
SLC26A2, EPDR1, SPDL1, BRME1, HOXB7, C12orf56, GATA2, MED15P5, BUB3, SLC29A1, SARS2, RP11-564D11.3, HASPIN, CHRNA10, CDC7, GBX2, OR1F2P, DUXAP8, ALYREF, PABIR2, ZNF215, NCAPD3, CENPVL3, NCAPG2, BNIP3P11,
CA8, KRT32, NUP43, GARIN2, IPO7, MSH2, RPL29P23, DLX3, NHLRC4, DPY19L2P1, SLFNL1, CCP110, HAPLN3, RP11-145E5.5, RBFA, RNF216, WBP1L, PRR23A, KIF2C, MERTK, CENPVL1, RP11-141O19.1, ARHGAP19, RP11-654E17.2, PCOLCE2,
CENPA, TM9SF4, YBX2, CD109, NOC2L, TTPA, AKAP12, ZNF239, PXN, OTUB2, NDC1, TTK, MCM8, ASCC1, MRGBP, RRS1, NCAPH, HELLS, TMEM41B, FIGNL1, NSUN2, POGLUT3, EPB41L2, GOLM2P1, CARS1
